# UGUGGCU

Organism: Homo sapiens
Source: miEAA, miRBase Seed family mature

microRNAs (1):
hsa-miR-4474-3p
